Organism: Homo sapiens
Source: Harmonizome dataset GeneRIF Biological Term Annotations
Set type: biological term
Association: gene-biological term associations from literature-supported statements describing functions of genes
Measurement: association by literature curation

Genes (195):
PCNA, EGR1, GSTT1, IL33R, HBEGF, IRAK1, TLR5, PTGS2, AGER, SOX2, THBD, TLR2, SMOX, MYD88, CDKN2A, SRC, RB1, HMOX1, CTNND1, DEFB104A, CEBPB, USF1, HRAS, FOXO1, MAP2K1,
CLDN2, GSTM1, HAND1, MGMT, DEFB4A, NOX1, CXCL8, SHH, NEK9, HLA-DRB1, KLF5, CDA, SERPINE1, PLAU, PTPN11, ZBTB33, MIR146A, IL1B, CD274, VEGFA, OGG1, IL17A, SMO, CPB2, PTPRA,
TP53BP2, PGA3, MLH1, MMP3, SMAD4, PLAUR, IL23A, PDX1, IFNG, MMP1, MAPK1, CASP3, ICAM1, IRX1, CDC42, PPARG, ATR, NFKB1, MIR141, CCL2, OSM, PAK1, B3GNT5, SP1, IL1RN,
GRN, CLDN4, EGFR, AICDA, LTA, TERT, ABO, IL18, TJP1, SMAD5, CASP1, CD209, FCGR2B, JAK2, HLA-DQB1, GAST, TNFSF13B, F2RL1, IL10, DMBT1, AREG, NOS2, TP53, LEP, TNFSF13,
TLR4, NKX6-1, CDX2, CCR6, GKN1, FOXD3, STAT1, PTGS1, TFF2, MMP2, MPO, NQO1, VDR, RAC1, FASLG, MSI1, NOD1, CHI3L1, CYSLTR1, BIRC3, SMAD7, TRIB3, GJA4, BAK1, SLPI,
MAP3K5, HAMP, MYC, MUC1, PAX6, ADM, IL6, SATB1, TGFB1, MSH2, KEAP1, CRK, CYP2E1, PGC, MTHFR, TGFA, FLNC, ATP4A, CTTN, GLI2, SELL, USF2, ABCB1, ADORA2A, BIRC5,
MUC6, CCL20, DEFB103B, CD74, ADIPOQ, NLRP3, PKD2, LTB4R, MMP9, RUNX3, FOXP3, IFNGR1, TRAF6, ITGAL, FOS, CTSK, CDH1, FOXO3, ALOX5, SOCS2, GHRL, SOCS3, MAPK3, IL2, MS4A1,
HNRNPK, ITGB2, MIR155, MUC5AC, LCN2, IL4, NFE2L2, MIF, SELE, ROCK1, BAX, ZEB1, HSPA4, PTK2, TLR1, ERBB2, MMP7, PPP1R13L, TNF, CYP2C19

Gene set: helicobacter
